# GO0001659 temperature homeostasis

Organism: Rattus norvegicus
Source: miEAA, miRWalk GO mature

microRNAs (3):
rno-miR-150-5p rno-miR-342-3p rno-miR-290
